Organism: Homo sapiens
Source: MSigDB 2026.2.Hs, GO molecular function

Members (13):
- AOC1 (amine oxidase copper containing 1)
- SDHB (succinate dehydrogenase complex iron sulfur subunit B)
- AOC2 (amine oxidase copper containing 2)
- SDHD (succinate dehydrogenase complex subunit D)
- CBR4 (carbonyl reductase 4)
- COQ10B (coenzyme Q10B)
- AOC3 (amine oxidase copper containing 3)
- HSD17B8 (hydroxysteroid 17-beta dehydrogenase 8)
- COQ10A (coenzyme Q10A)
- NDUFS7 (NADH:ubiquinone oxidoreductase core subunit S7)
- ETFDH (electron transfer flavoprotein dehydrogenase)
- MT-ND4 (mitochondrially encoded NADH dehydrogenase 4)
- NDUFS2 (NADH:ubiquinone oxidoreductase core subunit S2)

Gene set: GOMF_QUINONE_BINDING
quinone binding
Exact source: GO:0048038
